# retinitis pigmentosa 98

Organism: Homo sapiens
Source: Rat Genome Database disease ontology annotations
Evidence codes: IAGP association of genotype and phenotype

A retinitis pigmentosa characterized by onset of night blindness in early childhood, with gradual loss of peripheral vision and later of central vision that has material basis in homozygous or compound heterozygous mutation in the TMEM216 gene on chromosome 11q12.

Genes annotated directly (1):
- TMEM216 (transmembrane protein 216): IAGP from OMIM; IAGP from ClinVar PMID:25741868; IAGP from ClinVar PMID:28492532

Identifier: DOID:0061109
Synonyms: RP98
Parent terms: is a autosomal recessive disease; is a retinitis pigmentosa
